GO Cellular Component Annotations 2015
Organism: Homo sapiens
Source: Harmonizome

integrin alphav-beta8 complex: ITGAV, ITGB8
  An integrin complex that comprises one alphav subunit and one beta8 subunit. (Gene Ontology, GO_0034686)
preribosome, small subunit precursor: FTSJ3, RRP1, RRP1B, UTP20
  A preribosomal complex consisting of 20S pre-rRNA, ribosomal proteins including late-associating small subunit proteins, and associated proteins; a precursor of the eukaryotic cytoplasmic small ribosomal subunit. (Gene Ontology, GO_0030688)
nucleotide-excision repair factor 1 complex: ERCC1, ERCC4
  One of several protein complexes involved in nucleotide-excision repair; possesses DNA damage recognition and endodeoxynuclease activities. In S. cerevisiae, it is composed of Rad1p, Rad10p, and Rad14p; in human the subunits are ERCC4/XPF, ERCC1 and XPA, respectively. (Gene Ontology, GO_0000110)
snrna-activating protein complex: SNAPC4
  A protein complex that recognizes the proximal sequence element of RNA polymerase II and III snRNA promoters. (Gene Ontology, GO_0019185)
translation release factor complex: ETF1
  A heterodimeric complex involved in the release of a nascent polypeptide chain from a ribosome. (Gene Ontology, GO_0018444)
pyruvate dehydrogenase complex: DLAT, PDHA1, PDHB, PDK1, PDK2
  Complex that carries out the oxidative decarboxylation of pyruvate to form acetyl-CoA; comprises subunits possessing three catalytic activities: pyruvate dehydrogenase (E1), dihydrolipoamide S-acetyltransferase (E2), and dihydrolipoamide dehydrogenase (E3). (Gene Ontology, GO_0045254)
activin responsive factor complex: FOXH1, SMAD2, SMAD4
  A transcriptionally active complex that binds to an activin response element (ARE) in the promoter of target genes, and is composed of two SMAD2 proteins, one SMAD4 protein and a Forkhead activin signal transducer (FAST) transcription factor. (Gene Ontology, GO_0032444)
activin receptor complex: ACVR1, ACVR1B, ACVR1C
  A protein complex that acts as an activin receptor. Heterodimeric activin receptors, comprising one Type I activin receptor and one Type II receptor polypeptide, and heterotrimeric receptors have been observed. (Gene Ontology, GO_0048179)
paraspeckles: CPSF6, HNRNPM, NONO, NUDT21, PSPC1, SFPQ
  Discrete subnuclear bodies in the interchromatin nucleoplasmic space, often located adjacent to nuclear specks. 10-20 paraspeckles are typically found in human cell nuclei. (Gene Ontology, GO_0042382)
transcription factor tfiie complex: GTF2E2
  A transcription factor which in humans consists of a complex of two alpha and two beta chains. Recruits TFIIH to the initiation complex and helps activate both RNA polymerase II and TFIIH. (Gene Ontology, GO_0005673)
noc1p-noc2p complex: CASP8
  A heterodimer associated with 90S and 66S preribosomes. Predominantly, but not exclusively, nucleolar; involved in ribosomal large subunit biogenesis. (Gene Ontology, GO_0030690)
mpp7-dlg1-lin7 complex: DLG1, LIN7A, LIN7B, LIN7C, MPP7
  A heterotrimeric protein complex formed by the association of MMP7, DLG1 and either LIN7A or LIN7C; regulates the stability and localization of DLG1 to cell junctions. (Gene Ontology, GO_0097025)
subapical complex: NHERF4
  The most apical region of the lateral plasma membrane of an invertebrate epithelial cell. The subapical complex lies above the zonula adherens and the septate junction, and is comparable to the position of the tight junction of vertebrate cells. (Gene Ontology, GO_0035003)
integrin alpha10-beta1 complex: ITGA10, ITGB1
  An integrin complex that comprises one alpha10 subunit and one beta1 subunit. (Gene Ontology, GO_0034680)
granular component: CDKN2AIP, CLEC3B, FBL, SURF6
  A structure found in the nucleolus, which contains nearly completed preribosomal particles destined for the cytoplasm. (Gene Ontology, GO_0001652)
trna-intron endonuclease complex: CLP1, TSEN2, TSEN34
  A protein complex that catalyzes the endonucleolytic cleavage of pre-tRNA, producing 5'-hydroxyl and 2',3'-cyclic phosphate termini, and specifically removing the intron. (Gene Ontology, GO_0000214)
integrin alpha8-beta1 complex: ITGA8, ITGB1, NPNT
  An integrin complex that comprises one alpha8 subunit and one beta1 subunit. (Gene Ontology, GO_0034678)
integrin alpha1-beta1 complex: ITGA1, ITGB1
  An integrin complex that comprises one alpha1 subunit and one beta1 subunit. (Gene Ontology, GO_0034665)
endoplasmic reticulum chaperone complex: DNAJC10, HSPA5, MZB1, PDIA6
  A protein complex that is located in the endoplasmic reticulum and is composed of chaperone proteins, including BiP, GRP94; CaBP1, protein disulfide isomerase (PDI), ERdj3, cyclophilin B, ERp72, GRP170, UDP-glucosyltransferase, and SDF2-L1. (Gene Ontology, GO_0034663)
preribosome, large subunit precursor: BOP1, PES1, RPF1, WDR12
  A preribosomal complex consisting of 27SA, 27SB, and/or 7S pre-rRNA, 5S rRNA, ribosomal proteins including late-associating large subunit proteins, and associated proteins; a precursor of the eukaryotic cytoplasmic large ribosomal subunit. (Gene Ontology, GO_0030687)
integrin alphaiib-beta3 complex: TSPAN32
  An integrin complex that comprises one alphaIIb subunit and one beta3 subunit. (Gene Ontology, GO_0070442)
translation initiation complex: RPL38
  A ribonucleoprotein complex that contains a ribosome, mRNA, and initiator tRNA; the functional ribosome is at the AUG, with the methionyl/formyl-methionyl-tRNA positioned at the P site. (Gene Ontology, GO_0070992)
cortical endoplasmic reticulum: ASPH, STIM1
  A cortical network of highly dynamic tubules that are juxtaposed to the plasma membrane and undergo ring closure and tubule-branching movements. (Gene Ontology, GO_0032541)
dna ligase iv complex: LIG4, XRCC4
  A eukaryotically conserved protein complex that contains DNA ligase IV and is involved in DNA repair by non-homologous end joining; in addition to the ligase, the complex also contains XRCC4 or a homolog, e.g. Saccharomyces Lif1p. (Gene Ontology, GO_0032807)
rad51c-xrcc3 complex: RAD51C, XRCC3
  A DNA recombinase mediator complex that contains the Rad51 paralogs RAD51C and XRCC3, or orthologs thereof. (Gene Ontology, GO_0033065)
transcription factor tfiia complex: GTF2A1, GTF2A1L, GTF2A2, TBP, TBPL1
  A component of the transcription machinery of RNA Polymerase II. In humans, TFIIA is a heterotrimer composed of an alpha (P35), beta (P19) and gamma subunits (P12). (Gene Ontology, GO_0005672)
integrin alphav-beta5 complex: ITGAV, ITGB5
  An integrin complex that comprises one alphav subunit and one beta5 subunit. (Gene Ontology, GO_0034684)
annulate lamellae: EIF5A, XPO1
  Stacks of endoplasmic reticulum (ER) membranes containing a high density of nuclear pores, thought to form from excess nuclear membrane components, that have been described in a number of different cells. Annulate lamellar membranes are continuous with and embedded within the ER. (Gene Ontology, GO_0005642)
activin a complex: INHBA
  A nonsteroidal regulator, composed of two covalently linked inhibin beta-A subunits (sometimes known as activin beta-A or activin/inhibin beta-A). (Gene Ontology, GO_0043509)
protein kinase ck2 complex: CSNK2B
  A protein complex that possesses protein serine/threonine kinase activity, and contains two catalytic alpha subunits and two regulatory beta subunits. Protein kinase CK2 complexes are found in nearly every subcellular compartment, and can phosphorylate many protein substrates in addition to casein. (Gene Ontology, GO_0005956)
